XK (Homo sapiens): relations recorded in curated interaction databases

XK interacts with CARD6 (BioGRID) [PMID 12775719]; CASP1 (BioGRID) [PMID 15107016]; CLGN (IntAct/BioGRID) [PMID 21988832]; CSNK2A1 (BioGRID/HPRD) [PMID 9647734]; E2F1 (BIND) [PMID 12808131]; ELAVL1 (BioGRID) [PMID 19322201]; IKZF1 (BioGRID) [PMID 35583604]; IKZF3 (BioGRID) [PMID 35583604]; INPPL1 (BioGRID) [PMID 19380743]; KEL (HPRD) [PMID 10556484]; MAX (BIND) [PMID 12808131]; MYC (BIND) [PMID 12808131]; NLRC4 (BioGRID) [PMID 15107016]; PRKCA (HPRD) [PMID 9647734]; SRC (BioGRID) [PMID 33961781]; TAF1 (BIND) [PMID 12808131].